# nephrotic syndrome type 2

Organism: Rattus norvegicus
Source: Alliance of Genome Resources disease annotations
Evidence codes: IEA electronic annotation

A familial nephrotic syndrome characterized by steroid resistance and childhood onset of proteinuria, hypoalbuminemia, hyperlipidemia, and edema that has material basis in homozygous or compound heterozygous mutation in the NPHS2 gene encoding podocin on chromosome 1q25-q31.

Associated genes (6):
- Anxa5 (annexin A5): marker via orthology, IEA based on ANXA5 (Hsa)
- Nphs2 (NPHS2 stomatin family member, podocin): implicated via orthology, IEA based on NPHS2 (Hsa)
- Nr3c1 (nuclear receptor subfamily 3, group C, member 1): marker via orthology, IEA based on NR3C1 (Hsa)
- Pla2g7 (phospholipase A2 group VII): implicated via orthology, IEA based on PLA2G7 (Hsa)
- Plce1 (phospholipase C, epsilon 1): implicated via orthology, IEA based on PLCE1 (Hsa)
- Trpc6 (transient receptor potential cation channel, subfamily C, member 6): implicated via orthology, IEA based on TRPC6 (Hsa)

Identifier: DOID:0080379
Synonyms: NPHS2; NPHS2-related condition; SRN1; steroid-resistant nephrotic syndrome; steroid-resistant nephrotic syndrome, autosomal recessive; steroid-resistant nephrotic syndrome, familial idiopathic
Parent terms: is a autosomal recessive disease; is a focal segmental glomerulosclerosis; is a familial nephrotic syndrome
